Organism: Homo sapiens
Source: Human Phenotype Ontology gene annotations

Genes with this phenotype in their diseases (16):
- B3GALNT2 (beta-1,3-N-acetylgalactosaminyltransferase 2): muscular dystrophy-dystroglycanopathy (congenital with brain and eye anomalies), type a, 11 (OMIM:615181, 4/7)
- B4GAT1 (beta-1,4-glucuronyltransferase 1): muscular dystrophy-dystroglycanopathy (congenital with brain and eye anomalies), type A13 (OMIM:615287, 3/4)
- CRPPA (CDP-L-ribitol pyrophosphorylase A): muscular dystrophy-dystroglycanopathy (congenital with brain and eye anomalies), type A, 7 (OMIM:614643, 6/6)
- FKRP (fukutin related protein): Congenital muscular dystrophy with cerebellar involvement (ORPHA:370959, frequent); muscular dystrophy-dystroglycanopathy (congenital with brain and eye anomalies), type A5 (OMIM:613153); muscular dystrophy-dystroglycanopathy (congenital with brain and eye anomalies), type A1 (OMIM:236670, 31/31)
- FKTN (fukutin): Congenital muscular dystrophy, Fukuyama type (ORPHA:272, very frequent); muscular dystrophy-dystroglycanopathy (congenital with brain and eye anomalies), type A, 4 (OMIM:253800); muscular dystrophy-dystroglycanopathy (congenital with brain and eye anomalies), type A1 (OMIM:236670, 31/31)
- GMPPB (GDP-mannose pyrophosphorylase B): Congenital muscular dystrophy with cerebellar involvement (ORPHA:370959, frequent)
- LAMB1 (laminin subunit beta 1): cobblestone lissencephaly without muscular or ocular involvement (OMIM:615191, 4/4); Cobblestone lissencephaly without muscular or ocular involvement (ORPHA:352682, frequent)
- LARGE1 (LARGE xylosyl- and glucuronyltransferase 1): muscular dystrophy-dystroglycanopathy (congenital with brain and eye anomalies), type A6 (OMIM:613154); muscular dystrophy-dystroglycanopathy (congenital with brain and eye anomalies), type A1 (OMIM:236670, 31/31)
- POMGNT1 (protein O-linked mannose N-acetylglucosaminyltransferase 1 (beta 1,2-)): Congenital muscular dystrophy with cerebellar involvement (ORPHA:370959, frequent); muscular dystrophy-dystroglycanopathy (congenital with brain and eye anomalies), type A3 (OMIM:253280)
- POMGNT2 (protein O-linked mannose N-acetylglucosaminyltransferase 2 (beta 1,4-)): muscular dystrophy-dystroglycanopathy (congenital with brain and eye anomalies), type a, 8 (OMIM:614830, 6/6)
- POMK (protein O-mannose kinase): Congenital muscular dystrophy with cerebellar involvement (ORPHA:370959, frequent); muscular dystrophy-dystroglycanopathy (congenital with brain and eye anomalies), type a, 12 (OMIM:615249, 1/1)
- POMT1 (protein O-mannosyltransferase 1): Congenital muscular dystrophy with cerebellar involvement (ORPHA:370959, frequent); muscular dystrophy-dystroglycanopathy (congenital with brain and eye anomalies), type A1 (OMIM:236670, 31/31)
- POMT2 (protein O-mannosyltransferase 2): Congenital muscular dystrophy with cerebellar involvement (ORPHA:370959, frequent); muscular dystrophy-dystroglycanopathy (congenital with brain and eye anomalies), type A2 (OMIM:613150, 2/2); muscular dystrophy-dystroglycanopathy (congenital with brain and eye anomalies), type A1 (OMIM:236670, 31/31)
- RXYLT1 (ribitol xylosyltransferase 1): muscular dystrophy-dystroglycanopathy (congenital with brain and eye anomalies), type a, 10 (OMIM:615041, 9/9)
- TMTC3 (transmembrane O-mannosyltransferase targeting cadherins 3): lissencephaly 8 (OMIM:617255, 7/9); Cobblestone lissencephaly without muscular or ocular involvement (ORPHA:352682, frequent)
- TUBB3 (tubulin beta 3 class III): Cortical dysgenesis with pontocerebellar hypoplasia due to TUBB3 mutation (ORPHA:300570, frequent)

Phenotype: Type II lissencephaly
A form of lissencephaly characterized by an uneven cortical surface with a so called 'cobblestone' appearace. There are no distinguishable cortical layers.
Identifier: HP:0007260
Synonyms: Cobblestone lissencephaly; Lissencephaly type II; Type 2 lissencephaly
Parent terms: is a Lissencephaly
